Phelan-McDermid syndrome due to SHANK3 mutation
Homo sapiens, GenCC gene-disease validity submissions

Identifier: MONDO:0971069

Genes (1):
- SHANK3 (SH3 and multiple ankyrin repeat domains 3): supportive (autosomal dominant, Orphanet) PMID:20385823 PMID:30537371
